frontotemporal dementia and/or amyotrophic lateral sclerosis
Homo sapiens, GenCC gene-disease validity submissions

Identifier: MONDO:0030923

Genes (1):
- GRN (granulin precursor): definitive (autosomal dominant, ClinGen) PMID:16862115 PMID:16862116
